# negative regulation of protein transport

Organism: Arabidopsis thaliana
Source: Gene Ontology annotations
Aspect: biological process
Evidence codes: IDA direct assay

Any process that stops, prevents, or reduces the frequency, rate or extent of the directed movement of a protein into, out of or within a cell, or between cells, by means of some agent such as a transporter or pore.

Genes annotated directly (1):
- MPB2C (movement protein binding protein 2C): involved in, IDA PMID:17965274

Further genes annotated to more specific terms (2):
- AT1G78880 (Ubiquitin-specific protease family C19-related protein)
- AT1G16860 (Ubiquitin-specific protease family C19-related protein)

Identifier: GO:0051224
Synonyms: down regulation of protein transport; down-regulation of protein transport; downregulation of protein transport
Parent terms: is a negative regulation of transport; is a regulation of protein transport; is a negative regulation of protein localization; is a negative regulation of establishment of protein localization
Regulates: negatively regulates protein transport
Child terms with annotated genes: negative regulation of intracellular protein transport (2)
